Organism: Homo sapiens
Source: Enrichr library ARCHS4 Tissues
Set type: genes most highly and specifically expressed in a cell line or tissue across uniformly processed public RNA-seq samples
Resource: http://amp.pharm.mssm.edu/archs4

Genes (2315):
A4GALT, A4GNT, AADAC, AADACP1, ABCA12, ABCA4, ABCB11, ABCC3, ABCC6P2, ABCD1, ABHD16B, ABHD17C, ABHD2, ABHD3, ABHD4, ABTB2, ACE2, ACER2, ACHE, ACKR4, ACMSD, ACOT1, ACOT4, ACSL5, ACSM1,
ACSS2, ACTB, ACTBL2, ACTG1, ACTL10, ACTL11P, ACTRT3, ACVR1, ACY3, ADAM15, ADAM21, ADAM28, ADAM8, ADAM9, ADAMTS13, ADAMTS9, ADAMTSL5, ADAP1, ADAT3, ADCY6, ADGRF1, ADGRF4, ADGRF5, ADGRG6, ADH1C,
ADIRF, ADM2, ADRA2B, ADTRP, AFAP1L2, AGR2, AGR3, AGRN, AHCYL2, AHNAK2, AHR, AIFM2, AJUBA, AK7, AK8, AKAP3, AKR1B10, AKR1C1, AKR1C2, AKR1C3, AKR1C4, AKR7A3, ALDH1A1, ALDH1A3, ALDH3A1,
ALDH3B1, ALDH3B2, ALDOB, ALKAL1, ALKAL2, ALOX12B, ALOXE3, ALPG, ALPK3, ALS2CL, ALX3, AMBP, AMELX, AMOTL2, AMTN, ANG, ANGPTL4, ANKDD1B, ANKFN1, ANKK1, ANKRD1, ANKRD18EP, ANKRD20A8P, ANKRD22, ANKRD29,
ANKRD33, ANO1, ANO7, ANO9, ANXA10, ANXA2P2, ANXA3, ANXA8, ANXA8L1, ANXA9, AP1M2, AP1S1, AP1S3, APOBEC1, APOBEC3B, APOBEC3H, APOL1, APP, AQP10, AQP3, AQP5, AQP7P1, AREG, ARFGEF3, ARHGAP18,
ARHGAP39, ARHGAP40, ARHGAP42, ARHGAP6, ARHGAP8, ARHGEF16, ARHGEF28, ARHGEF34P, ARHGEF35, ARHGEF37, ARHGEF38, ARHGEF5, ARID3C, ARL14, ARL2-SNX15, ARL9, ARMC3, ARSH, ARSJ, ARSL, ART5, ARTN, ARVCF, ASAP2, ASB12,
ASCL5, ASPG, ASPHD1, ASPHD2, ASS1, ASS1P10, ASS1P12, ATF3, ATG4A, ATP11B, ATP13A4, ATP13A5, ATP1B1, ATP2C2, ATP5MC1P4, ATP6V1G1P2, ATP8B1, AVEN, AVPI1, AXDND1, AZGP1, B3GALT4, B3GALT5, B3GNT3, B3GNT5,
B3GNT6, B3GNT7, B3GNT8, B4GALNT3, B4GALT1, BAAT, BACE2, BAIAP2, BAIAP2L1, BAIAP2L2, BAK1, BAMBI, BANK1, BARX2, BATF2, BBC3, BBS12, BCAN, BCAR1, BCAR3, BCAS1, BCL2L1, BCL2L14, BCL2L15, BCL2L2-PABPN1,
BCL3, BCL9L, BCO1, BCRP8, BDKRB1, BDKRB2, BEND3, BEND3P3, BEND7, BFSP1, BHLHA15, BICDL1, BICDL2, BIK, BIRC3, BLNK, BMAL2, BMP2, BMP4, BMPR1AP1, BMS1P10, BMS1P11, BMS1P13, BMS1P16, BNIP3P11,
BNIP3P17, BNIP3P4, BNIP3P40, BOK, BPIFB1, BRCC3P1, BSPRY, BTBD16, BTBD8, BTC, BTD, BUB1B-PAK6, BUD31P2, C1GALT1C1L, C1orf116, C1QL2, C1QL3, C1QTNF5, C2CD4B, C2CD4C, C2CD4D, CA15P1, CA2, CA3, CA8,
CA9, CAB39P1, CACFD1, CACNA1C, CACNA2D3, CACNG4, CACNG6, CADM4, CALHM3, CAMK2N1, CAMSAP3, CAPN13, CAPN2, CAPN5, CAPN6, CAPN8, CAPN9, CAPZA3, CARD10, CARD11, CARD6, CASK, CASKIN2, CASP7, CASZ1,
CATSPER1, CATSPER3, CAV2, CAVIN3, CAVIN4, CBLC, CBLN3, CBX8, CCDC110, CCDC120, CCDC134, CCDC166, CCDC183, CCDC187, CCDC190, CCDC192, CCDC33, CCDC60, CCDC68, CCDC71, CCDC85A, CCDC89, CCK, CCL17, CCL2,
CCL20, CCL26, CCNB3, CCND1, CCNO, CCR9, CCRL2, CCSER1, CD164L2, CD24, CD276, CD2AP, CD9, CDA, CDC42BPB, CDC42BPG, CDC42EP1, CDC42EP2, CDC42EP4, CDC42EP5, CDC50A, CDC50B, CDCP1, CDH1, CDH26,
CDH3, CDHR2, CDHR5, CDIPTOSP, CDK18, CDK3, CDKN1A, CDKN2A, CDKN2B, CDR2, CDR2L, CDS1, CDSN, CEACAM1, CEACAM16, CEACAM5, CEACAM6, CEACAM7, CEL, CEMIP2, CEP170B, CEP295NL, CEP72, CFAP184, CFAP43,
CFAP45, CFAP46, CFAP53, CFAP58, CFAP73, CFB, CFTR, CGB5, CGN, CGNL1, CHAC1, CHAD, CHMP4B, CHMP4C, CHPF, CHST4, CICP16, CILP2, CIMAP1C, CIMAP3, CITED4, CKMT1A, CKMT1B, CKMT2, CLCF1,
CLCN1, CLDN1, CLDN12, CLDN14, CLDN16, CLDN18, CLDN2, CLDN23, CLDN3, CLDN34, CLDN4, CLDN6, CLDN7, CLDN9, CLEC18C, CLEC19A, CLIC3, CLIC6, CLLU1-AS1, CLMN, CLTB, CLTRN, CLUHP6, CMPK2, CMTM1,
CMTM4, CMTM8, CNGA1, CNKSR1, CNN2P1, CNNM4, CNOT12, CNTN3, COBL, COL16A1, COL17A1, COL22A1, COL4A4, COL9A2, COLEC10, COMTD1, CORO2A, COX5BP2, COX6B2, COX7A2P1, COXFA4L2, CPA6, CPHL1P, CPLANE2, CPNE4,
CPNE6, CPTP, CRACD, CRACDL, CRACR2B, CRB3, CREB3L1, CROCC2, CRYBB2, CRYBB3, CRYBG2, CSF2, CSPG4P10, CST1, CST6, CT62, CTAGE15, CTAGE4, CTAGE8, CTNNA1, CTNNA1P1, CTNND1, CTRB2, CTSD, CTSE,
CTSH, CTTNBP2NL, CTXN1, CUEDC1, CWH43, CXCL1, CXCL11, CXCL16, CXCL17, CXCL2, CXCL3, CXCL5, CXCL6, CXCL8, CYB5R1, CYMP, CYP2A6, CYP2AB1P, CYP2C18, CYP2C19, CYP2C9, CYP2E1, CYP2J2, CYP2S1, CYP2T1P,
CYP2T3P, CYP39A1, CYP3A4, CYP3A5, CYP3A7, CYP4F12, CYP4F2, CYP4F23P, CYP51A1, CYSRT1, CYSTM1, DAB2IP, DACT2, DAG1, DAGLA, DAP3P2, DAPK1, DAPK3, DAPP1, DBIL5P, DBNDD1, DCAF12L1, DCDC2, DDI2, DDR1,
DDX4, DDX60, DEGS2, DENND1C, DENND2D, DEPDC1B, DGKZP1, DHCR24, DHCR7, DHRS3, DHRS9, DHX32, DIP2C-AS1, DIPK1C, DISP1, DKK1, DKK4, DLG3, DMRTA1, DMTN, DNAAF3, DNAH12, DNAH5, DNAH8, DNAJC19P5,
DNAJC22, DNMBP, DOK4, DOK7, DPY19L2P5, DQX1, DRC10, DRC4, DRD1, DRICH1, DSG2, DSG4, DSP, DTX2, DTX2P1, DUOX2, DUOXA1, DUOXA2, DUSP4, DUSP5, DUSP5P1, DUSP8, DUSP8P2, DUTP6, DUX4L51,
DYNLT4, DYRK1B, E2F1, E2F7, EBAG9P1, EBF4, EBLN1, ECE1, ECM1, EDA, EDN1, EDN2, EEF1A2, EEIG1, EEPD1, EFNA1, EFNA2, EFNA3, EFNA4, EFNB1, EFNB2, EGFL6, EGFR, EGLN3, EHF,
EIF2AK3, EIF4A2P1, ELF3, ELF4, ELL3, ELMO3, ELOCP19, ELOVL7, EMBP1, ENC1, ENDOD1, ENKUR, ENPP4, ENPP7P11, ENTPD2, ENTPD3, ENTPD7, ENTPD8, ENTREP1, EPB41L1, EPB41L4B, EPCAM, EPHA1, EPHA2, EPHB4,
EPHX3, EPN3, EPPK1, EPS8, EPS8L1, EPS8L2, EPS8L3, EPYC, ERBB2, ERBB3, ERICH2, ERICH5, ERLN, ERN2, ERO1A, ERRFI1, ESPN, ESPNP, ESRP1, ESRP2, ESRRA, ETV7, EVPL, EVPLL, EXOC3L1,
EXOC3L4, EXOC6B, EXT1, EYA2, EYA4, F11R, F2RL1, F5, FA2H, FAAH2, FAAHP1, FADS2, FAHD2P1, FAM106C, FAM107B, FAM110C, FAM149A, FAM151A, FAM167A, FAM167B, FAM171A1, FAM174B, FAM177B, FAM187B2P, FAM201B,
FAM20A, FAM222A, FAM27B, FAM3B, FAM3C2P, FAM3D, FAM43A, FAM47E-STBD1, FAM90A1, FAM9A, FANK1, FASN, FAT1, FBLIM1, FBP1, FBP2, FBXL13, FBXL19, FBXO2, FBXW10B, FBXW4P1, FCF1P2, FCF1P8, FCGBP, FDPS,
FDXR, FER1L4, FER1L6, FERMT1, FGD6, FGF18, FGF19, FGF20, FGF21, FGFBP1, FGFR4, FGFRL1, FGL1, FHDC1, FHIP1A, FIBCD1, FIGNL2, FKBP1B, FKBP9P1, FKBPL, FLG, FLNB, FLRT3, FMN1, FMO2,
FMO4, FMOD, FNDC11, FNDC4, FOLR1, FOSL1, FOXA1, FOXA2, FOXA3, FOXB2, FOXC1, FOXE3, FOXL1, FOXO6, FOXP4, FOXQ1, FRAS1, FRMD3, FRMD5, FSBP, FSCN2, FSTL3, FTLP14, FUCA1, FUT2,
FUT3, FUT4, FXYD3, FZD5, FZD6, GABRP, GABRR2, GAL3ST1, GAL3ST2, GALE, GALNT12, GALNT18, GALNT3, GALNT4, GALNT5, GALNT6, GALR2, GAPDHP22, GAPDHP49, GAREM1, GARIN5A, GAS2L2, GATA4, GATA5, GATA6,
GBP2, GBP3, GBP6, GC, GCKR, GCNT2P1, GCNT3, GCNT4, GCOM1, GCSAM, GDF15, GDPD3, GEM, GEMIN8P4, GGN, GHRL, GIPC1, GIPC2, GJA9, GJB1, GJB2, GJB3, GJB4, GJB5, GJC2,
GJC3, GJD3, GKN1, GKN2, GLB1L2, GLIS2, GLIS3, GLOD5, GLRA2, GLTPD2, GLUD2, GMDS, GNA15, GNG12, GOLGA2P10, GOLGA2P8, GOLGA2P9, GOLGA6L3P, GOLGA7B, GOLM1, GOLT1A, GPAA1P1, GPBAR1, GPC1, GPD1L,
GPER1, GPR156, GPR160, GPR35, GPR37L1, GPR39, GPR75, GPR87, GPRC5A, GPRC5B, GPRC5C, GPRC5D, GPRIN2, GPS2P2, GPX2, GRAMD4P8, GRB7, GRHL1, GRHL2, GRHL3, GRID2IP, GRIP1, GRPR, GSN, GSTA1,
GSTA2, GSTT2B, GTF2IP14, GTF2IP5, GUCA1B, GUCA2B, GUCY2GP, GULP1, H1-12P, H2BW2, H3C6, H3P4, H4C10P, HABP2, HAND1, HAS3, HBEGF, HCG4, HCG4B, HCG4P3, HCG4P5, HCG4P7, HCG9P5, HCN3, HCN4,
HDAC11, HDAC1P1, HDHD3, HDX, HELZ2, HEPHL1, HES4, HGD, HGFAC, HHAT, HHLA2, HID1, HK2, HKDC1, HLA-G, HLA-J, HLA-K, HLA-U, HLA-Z, HMGA1P2, HMGA1P5, HMGA1P8, HMGB2P1, HMGB3P20, HMGCS1,
HMGCS2, HMGN1P7, HMGN2P19, HMGN2P46, HMOX1, HMSD, HNF1A, HNF1B, HNF4A, HNF4G, HNRNPA1P33, HOXC4, HPGD, HR, HRCT1, HRNR, HS3ST5, HS6ST1P1, HSD17B1P1, HSFX1, HSPB8, HSPE1P26, HSPG2, HTATIP2, HTATSF1P2,
HTR1B, HTR3A, HYAL1, HYAL3, ICAM1, ID1, IDUA, IER3, IER5L, IFI27, IFIH1, IFITM10, IFNA20P, IFNE, IFNLR1, IFNWP19, IFNWP2, IFT70A, IGBP1P4, IGFALS, IGFBP1, IGFBP2, IGFBPL1, IGFL1P1, IGFL3,
IGHE, IGHV3-79, IGKV1OR-2, IGKV1OR9-2, IGSF22, IGSF3, IGSF9, IGSF9B, IHH, IKBKGP1, IL15RA, IL17C, IL17RE, IL17REL, IL18, IL18R1, IL1A, IL1R2, IL1RN, IL20, IL20RA, IL22RA1, IL22RA2, IL23A, IL33,
IL36B, IL36G, IL36R, IL37, IL7, IMPG1, INAVA, INF2, INHA, INHBB, INPP1, INPP4B, INPP5J, INSC, INSL4, IPPK, IQCF2, IQCH, IRAK2, IRF6, IRX2, IRX3, IRX5, ISCA1P4, ISG20,
ISL1, ITGA2, ITGA3, ITGA6, ITGAV, ITGB4, ITGB6, ITLN1, ITPKA, ITPKC, ITPR3, IZUMO4, JADE3, JAG1, JPH1, JUP, KAAG1, KAZALD1, KBTBD11-OT1, KCNA10, KCNE2, KCNG3, KCNH8, KCNK1, KCNK15,
KCNK5, KCNK7, KCNN4, KCNQ1, KCNS3, KCTD11, KCTD14, KDELR3, KDF1, KDM6A, KDR, KHSRPP1, KIAA1217, KIAA1671, KIF12, KIF13B, KIF26B, KIRREL2, KISS1, KITLG, KLC2, KLF2, KLF4, KLF5, KLHDC7A,
KLHDC9, KLHL25, KLHL29, KLHL2P1, KLHL30, KLHL38, KLK1, KLK10, KLK11, KLK12, KLK13, KLK14, KLK15, KLK4, KLK5, KLK6, KLK7, KLK8, KMT5AP1, KPNA7, KRABD1, KRABD3, KREMEN2, KRT13, KRT15,
KRT16, KRT16P2, KRT17, KRT17P4, KRT18, KRT18P1, KRT18P34, KRT18P41, KRT19, KRT19P1, KRT19P2, KRT20, KRT23, KRT39, KRT4, KRT6A, KRT6B, KRT7, KRT78, KRT8, KRT80, KRT81, KRT83, KRT86, KRT87P,
KRT89P, KRT8P18, KRT8P21, KRT8P3, KRT8P30, KRT8P31, KRT8P35, KRT8P50, KRT8P9, KRTAP5-1, KRTAP5-2, KRTCAP3, KY, LACC1, LAD1, LAMA3, LAMA5, LAMB2, LAMB3, LAMC2, LAMP3, LARGE2, LARP1P1, LATS2, LBH,
LBX2, LCN1P1, LCN2, LDHAL6B, LDHD, LDLR, LEKR1, LEMD1, LGALS3, LGALS3BP, LGALS4, LGALS7, LGALS9, LGALS9B, LGALS9C, LGR4, LHFPL7, LHX5, LIF, LIFR, LIMK2, LIMS4, LINC00431, LINC01556, LIPF,
LIPH, LIPM, LLGL2, LMNTD2, LMO7, LMO7DN, LMTK3, LNX1, LOC102724560, LONRF3, LOXL4, LPAR5, LPCAT4, LRATD1, LRATD2, LRG1, LRIG3, LRP10, LRP5, LRRC1, LRRC26, LRRC31, LRRC37A15P, LRRC3C, LRRC4,
LRRC61, LRRC66, LRRC73, LRRC8A, LRRC8E, LRRIQ4, LRRN1, LRRTM1, LSM12P1, LSR, LTBP1, LTF, LTK, LTO1P1, LURAP1L, LY6D, LY75-CD302, LYARP1, LYNX1, LYPD2, LYPD3, LYPD6, LYPD6B, LYZ, MAB21L4,
MACC1, MACIR, MADCAM1, MAFK, MAJIN, MAL2, MAP1LC3A, MAP1LC3BP1, MAP7, MAPK15, MARCHF3, MARCKSL1P1, MARK2P17, MARK2P9, MATCAP2, MATN3, MATN4, MBOAT1, MCIDAS, MCU, MDFI, ME1, MECOM, MED28P1, MED28P3,
MEGF6, MEIOSIN, MEIS3P1, MEIS3P2, MELTF, MET, METRNL, METTL27, MEX3D, MFSD6, MFSD6L, MGAM2, MGAT3, MGAT4B, MIA, MIA-RAB4B, MICAL2, MICALL1, MICALL2, MICD, MID2, MIR1199, MISP, MKRN2OS, MLF2,
MLLT10P1, MLPH, MMEL1, MMP1, MMP10, MMP12, MMP14, MMP15, MMP20, MMP23A, MMP24, MMP28, MMP7, MNX1, MOGAT2, MOGS, MPP3, MPZL2, MPZL3, MROH3P, MROH6, MRPL35P2, MRPL42P2, MRPS15P1, MS4A8,
MSH5-SAPCD1, MSLN, MSLNL, MSMB, MSMO1, MST1R, MSX2, MT1XP1, MTARC2, MTCL1, MTHFD1P1, MTMR11, MTMR8, MTND4P19, MTND4P20, MTND4P9, MTNR1A, MTX1LP, MUC1, MUC13, MUC17, MUC2, MUC20, MUC20P1, MUC21,
MUC3A, MUC4, MUC5AC, MUC5B, MUC6, MUC7, MUCL3, MVD, MXD1, MXRA5, MYEOV, MYH14, MYH15, MYH16, MYH9, MYL9, MYO16, MYO18B, MYO1A, MYO1C, MYO1D, MYO1E, MYO5B, MYO5BP2, MYO5C,
MYO6, MYOF, MYPN, MYRF, MYRFL, MYZAP, N4BP3, NACAD, NAGLU, NAGS, NALF2, NANOGP7, NAP1L4P1, NAT1, NAV2, NBEAL2, NBL1, NCAPGP2, NCEH1, NCMAP, NCR3LG1, NEBL, NECTIN1, NECTIN2, NECTIN3,
NECTIN4, NELL1, NEURL3, NFATC2, NFKBIE, NFKBIL1, NGEF, NHERF2, NHERF4, NHLRC1, NHS, NHSL3, NIBAN2, NIPAL1, NIPAL2, NKAPL, NKX6-3, NLRP2, NMU, NMUR2, NONOP2, NOS1AP, NOSTRIN, NOXA1, NOXO1,
NPAS1, NPC1L1, NPDC1, NPIPB9, NPM1P25, NPPA, NPPB, NPR1, NPW, NPY4R, NPY4R2, NQO1, NR0B2, NR1D1, NR1I2, NR2F2, NR2F6, NR3C2, NRADDP, NRARP, NRG4, NRL, NRTN, NSFP1, NSUN7,
NT5C1B, NT5DC4, NTF4, NTS, NUDT12, NUDT18, NUDT19P3, NUDT4B, NUDT4P2, NUDT8, NUP62CL, NUPR2, NUTM1, NUTM2A, NUTM2D, NUTM2E, NUTM2G, NWD2, NXF3, NXPH4, NYNRIN, OACYLP, OAS1, OAS2, OAS3,
OASL, OCLN, ODAM, OIT3, OLFM4, OMP, ONECUT3, OPLAH, OR10AC1, OR13E1P, OR2A13P, OR2A7, OR2AO1P, OR2C3, OR2I1, OR52W1, OR5AK4P, OR5BA1P, OR6E1P, OR7E14P, OR7E22P, OR7E7P, OR7E91P, OR7M1P, OSBPL7,
OSGIN1, OSMR, OTUB2, OTUD1, OVCH1, OVCH2, OVGP1, OVOL1, OVOL2, OXCT2, OXER1, P2RY2, P3H2, P4HA2, PABPC1P7, PACRG, PADI1, PALM3, PANX1, PAOX, PAQR4, PAQR8, PARD3, PARD3B, PARM1,
PARP3, PATE3, PAX8, PAX9, PCDH1, PCDH20, PCDH7, PCDHAC2, PCDHGB5, PCSK4, PCSK9, PCYT2, PDCL3P5, PDGFB, PDIA2, PDLIM1, PDLIM4, PDX1, PDZK1IP1, PDZPH1P, PEDS1-UBE2V1, PERM1, PERP, PEX11G, PEX7,
PF4, PGAM1P3, PGAM1P7, PGAP3, PGAP4, PGAP6, PGBD4P3, PGC, PGLYRP3, PHB1P5, PHETA1, PHETA2, PHEX, PHGR1, PHKA1, PHLDA2, PHLDA3, PI3, PIGCP1, PIGR, PIH1D2, PIK3C2G, PIP4K2C, PIP5K1B, PIRT,
PITPNM3, PIWIL4, PKD1P5, PKDCC, PKDREJ, PKHD1, PKN3, PKP1, PKP2, PKP3, PLA2G10, PLA2G2A, PLA2G2F, PLA2G3, PLA2G4A, PLA2G4F, PLAAT2, PLAAT4, PLAC8L1, PLAC9, PLAU, PLAUR, PLCB4, PLCD3, PLCH1,
PLCZ1, PLEC, PLEK2, PLEKHA4, PLEKHA6, PLEKHA7, PLEKHA8, PLEKHG1, PLEKHG6, PLEKHG7, PLEKHN1, PLEKHS1, PLK2, PLPP2, PLPP6, PLS1, PLSCR5, PLXNA2, PLXNB1, PLXNB2, PLXNB3, PM20D1, PMEL, PNCK, PNLIPRP3,
PNPLA2, PNPLA3, POC1B-GALNT4, POF1B, POLR3GP1, POM121B, POMC, PORCN, POTEB3, POU2AF3, POU2F3, PPARD, PPARG, PPIAP22, PPIAP3, PPIC, PPL, PPM1J, PPP1R14D, PPP1R1C, PPP1R26, PPP1R3D, PPP2R5B, PRDM16, PRKAA2,
PRKACG, PRKCG, PRKCI, PRKCZ, PROB1, PROC, PROM1, PROM2, PROSER2, PRR15, PRR15L, PRR36, PRR5-ARHGAP8, PRRG1, PRRG2, PRRX2, PRSS1, PRSS12, PRSS16, PRSS2, PRSS22, PRSS3, PRSS30P, PRSS33, PRSS36,
PRSS3P2, PRSS41, PRSS8, PRXL2B, PSAPL1, PSCA, PSG4, PSMD10P2, PSMD4P1, PSORS1C1, PSORS1C2, PSPHP1, PTAFR, PTBP1P, PTCHD3P1, PTCHD3P2, PTER, PTGER1, PTGES3P1, PTGIS, PTK6, PTPN20, PTPN21, PTPN3, PTPRF,
PTPRH, PTPRK, PTPRN2, PTPRR, PTPRU, PUDP, PVR, PWWP2B, PWWP3B, PXDC1, QRFP, QSOX1, RAB11FIP1, RAB11FIP5, RAB17, RAB19, RAB20, RAB25, RAB27B, RAB32, RAB43, RAB4B-EGLN2, RAB7B, RAD17P1, RAET1G,
RAET1L, RAG1, RAI1, RAI2, RAMP1, RAP1GAP, RAP1GAP2, RAP2CP1, RAPH1, RARB, RARG, RARS1P1, RASAL1, RASEF, RASIP1, RASSF10, RASSF6, RASSF7, RASSF9, RBBP8NL, RBM47, RDH10, RDH12, REC8, REG1A,
REG4, RELB, RELL1, REP15, RETREG1, RETSAT, RFLNA, RFPL4A, RGL3, RGPD3, RGS5, RHBDF1, RHBDF1P1, RHBDL1, RHBDL2, RHCG, RHOBTB1, RHOD, RHOF, RHOT1P1, RHOV, RHPN2, RILP, RIPK3, RIPK4,
RNASE1, RNASE4, RND1, RNF103, RNF103-CHMP3, RNF128, RNF133, RNF148, RNF183, RNF186, RNF208, RNF223, RNF224, RNF225, RNF32, RNF39, RNPEPL1, ROR1, ROR2, RORC, RPH3AL, RPL15P21, RPL23AP21, RPL23AP36, RPL4P6,
RPL7L1P8, RPL7P16, RPS12P20, RPS26P45, RPS26P49, RPS9P1, RPSAP70, RPTN, RRAD, RRAS, RRAS2, RSAD2, RSPH1, RTKN, RTL8B, RTN4R, RTP4, S100A11P1, S100A16, S100A2, S100A3, S100A5, S100P, SAA1, SACK1B,
SACK1E, SACK1G, SACK1H, SAMD10, SAMD9, SAV1, SBK3, SBNO2, SCAND3, SCEL, SCGB2A1, SCGB3A1, SCNN1A, SCRIB, SCX, SDAD1P1, SDC1, SDC4, SDCBP2, SDR16C5, SEBOX, SEC14L2, SECTM1, SEL1L3, SEMA3B,
SEMA3E, SEMA3F, SEMA4B, SEMA4G, SEMA7A, SEMG1, SERINC2, SERINC4, SERP2, SERPINA1, SERPINA3, SERPINA4, SERPINA5, SERPINA6, SERPINB2, SERPINB5, SERPINB7, SERPINB8, SERTAD4, SESN2, SETP5, SEZ6L2, SFN, SFTA2, SFTPA2,
SGK2, SGMS2, SGSM3, SH2D1B, SH2D4A, SH3BGRL2, SH3BP4, SH3D19, SH3GL1P3, SH3PXD2B, SH3RF1, SH3RF2, SH3TC1, SH3TC2, SHANK2, SHB, SHBG, SHC2, SHH, SHISA4, SHISA6, SHROOM2, SHROOM3, SIM2, SIRT6,
SIX4, SIX5, SKOR2, SLAMF9, SLC10A5, SLC12A2, SLC12A7, SLC16A11, SLC16A13, SLC16A3, SLC16A5, SLC16A8, SLC1A1, SLC22A13, SLC22A23, SLC22A3, SLC25A1P1, SLC25A23, SLC25A24, SLC25A39P1, SLC25A41, SLC25A47P1, SLC26A1, SLC26A5, SLC26A7,
SLC26A9, SLC27A2, SLC28A3, SLC29A2, SLC29A3, SLC2A1, SLC2A10, SLC2A12, SLC2A3P4, SLC34A3, SLC35A2, SLC35C1, SLC35D2, SLC35E1P1, SLC37A1, SLC39A14, SLC41A2, SLC44A3, SLC44A4, SLC45A1, SLC45A3, SLC45A4, SLC49A3, SLC49A4, SLC4A11,
SLC4A9, SLC52A3, SLC5A1, SLC67A1-AS, SLC68A2P, SLC6A14, SLC6A19, SLC6A20, SLC6A9, SLC7A4, SLC9A1, SLC9A2, SLC9A3, SLC9A4, SLC9A8, SLC9B2, SLC9C1, SLC9C2, SLCO4A1, SLPI, SLURP1, SMAD3, SMAD6, SMCO2, SMIM10L2A,
SMIM10L2B, SMIM2, SMIM22, SMIM23, SMIM24, SMIM5, SMOX, SMPD3, SMPDL3A, SMPDL3B, SMURF1, SNRPCP19, SNRPGP15, SNTA1, SNX16, SNX18P10, SNX33, SNX7, SNX9, SOCS5P4, SOD3, SORBS2, SOSTDC1, SOWAHA, SOWAHB,
SOX21, SP3P, SP5, SP6, SPACA4, SPAG1, SPAG4, SPAG6, SPATA12, SPATA18, SPATA24, SPATA2L, SPATA32, SPDEF, SPINK1, SPINK13, SPINK4, SPINK5, SPINK7, SPINT1, SPINT2, SPMIP11, SPNS2, SPOCD1, SPON2,
SPR, SPRR1B, SPRR2A, SPRR3, SPRY4, SPSB1, SPTBN1, SPTBN2, SPTBN5, SPTSSB, SQLE, SQSTM1, SRC, SRD5A3, SRMS, SRPX2, SSH3, SSTR1, SSTR5, ST14, ST3GAL4, ST6GALNAC1, ST6GALNAC2, ST6GALNAC3, ST6GALNAC4P1,
STAP2, STARD10, STBD1, STEAP1, STEAP3, STK32A, STK39, STMN1P1, STRCP1, STS, STUM, STX19, STXBP2, STYK1, SUSD1, SYNGR3, SYNPO, SYNPR, SYS1-DBNDD2, SYT13, SYT8, SYT9, SYTL2, SYTL4, SYTL5,
TACSTD2, TAL2, TANC1, TAPBPL, TAS1R1, TAS1R3, TATDN2P2, TAX1BP3, TBC1D22B, TBC1D28, TBC1D29P, TBC1D3L, TBC1D3P5, TBC1D9, TBCAP3, TBX10, TBXAS1, TC2N, TCAF1P1, TCEA1P3, TCIM, TCIRG1, TCN1, TCP11L2, TDRD6,
TDRD7, TEAD2, TEAD3, TEAD4, TECTB, TEF, TEKT5, TENT5B, TESC, TFCP2L1, TFF1, TFF2, TFF3, TFPI2, TGFA, TGFB2, THAP10, THEM5, THEM6, TICAM1, TIGD2, TIGD3, TIGD4, TIMP4, TINAGL1,
TJP1, TJP2, TJP3, TKTL2, TLCD1, TLCD3A, TLCD4-RWDD3, TLE6, TLNRD1, TLR1, TLR3, TM4SF1, TM4SF4, TM4SF5, TM7SF2, TMBIM1, TMC4, TMC5, TMCC3, TMCO4, TMED7-TICAM2, TMEFF1, TMEM102, TMEM117, TMEM125,
TMEM132A, TMEM139, TMEM144, TMEM151A, TMEM163, TMEM171, TMEM187, TMEM191A, TMEM198, TMEM217, TMEM238, TMEM238L, TMEM265, TMEM38A, TMEM45B, TMEM51, TMEM54, TMEM61, TMEM62, TMEM63B, TMEM82, TMEM86A, TMEM87B, TMEM92, TMEM95,
TMPPE, TMPRSS2, TMPRSS3, TMPRSS4, TMPRSS5, TMPRSS6, TMPRSS7, TMTC2, TNF, TNFAIP2, TNFRSF10A, TNFRSF10B, TNFRSF10C, TNFRSF10D, TNFRSF11A, TNFRSF12A, TNFRSF21, TNFSF10, TNFSF13, TNFSF15, TNFSF9, TNIP1, TNIP2, TNK1, TNNC1,
TNNI1, TNRC18P1, TNS4, TOB2P1, TOM1L1, TOR4A, TOX3, TP53I11, TP53I3, TP53INP2, TP53TG5, TPBG, TPM1, TPM4, TPPP, TPRN, TPSP2, TRAF4, TRBV29OR9-2, TRBV30, TRBV6-9, TREML3P, TRIB3, TRIM10, TRIM15,
TRIM16, TRIM16L, TRIM29, TRIM31, TRIM40, TRIM43, TRIM43B, TRIM43CP, TRIM47, TRIP10, TRL-AAG2-3, TRMT10A, TRPV4, TRPV5, TRPV6, TSKU, TSNAX-DISC1, TSPAN1, TSPAN12, TSPAN13, TSPAN15, TSPAN17, TSPAN8, TSPO2, TSSK1A,
TSSK6, TST, TTC22, TTC39A, TTC9, TTLL11, TTLL13, TUBB3, TUBBP5, TUFT1, TXNRD1, UBD, UBE2CP2, UBE2FP1, UBE2FP3, UBQLN4P1, UBTD2, UBXN10, UGT1A1, UGT1A10, UGT1A4, UGT1A6, UGT2A3, UGT2B15, UGT2B7,
UGT8, ULBP2, ULBP3, UMODL1, UNC5B, UNC5CL, UNC93A, UNC93B1, UNC93B3, UNGP3, UPF3AP3, UPK1B, UPK3B, UQCRHP2, URAHP, USH1C, USP43, USP54, UST, VANGL1, VASN, VDAC2P3, VGLL1, VIL1, VILL,
VIPR1, VN1R48P, VN1R5, VNN1, VPS25P1, VPS37C, VPS37D, VSIG1, VSIG2, VSTM2L, VSTM5, VTCN1, VTN, VWA1, VWA2, VWA3B, VWA5A, VWA7, WASH4P, WBP1LP2, WEE2, WFDC10B, WFDC13, WFDC2, WFDC3,
WFIKKN1, WLS, WNT3A, WNT4, WNT7A, WNT7B, WNT9A, WTAPP1, WWC1, WWC2, XDH, XK, XKR6, YAP1, ZAR1, ZBED10P, ZBED6, ZBTB42, ZBTB45P1, ZBTB45P2, ZBTB7B, ZBTB7C, ZC3H12A, ZDHHC1, ZDHHC11,
ZDHHC11B, ZDHHC23, ZDHHC7, ZFHX2, ZFP57, ZFPM1, ZG16B, ZKSCAN8P1, ZMYND15, ZNF112, ZNF165, ZNF185, ZNF205, ZNF214, ZNF229, ZNF300P1, ZNF443, ZNF444P1, ZNF469, ZNF488, ZNF524, ZNF579, ZNF628, ZNF648, ZNF653,
ZNF670, ZNF710, ZNF784, ZNF823, ZNRF2P1, ZPLD1, ZPR1P1, ZSCAN12P1, ZSCAN20, ZSCAN23, ZSCAN31, ZSCAN5B, ZSWIM4, ZXDA, ZXDB

Set: GASTRIC EPITHELIAL CELL
